Organism: Homo sapiens
Source: Enrichr library DisGeNET
Set type: genes associated with a disease
Resource: https://www.disgenet.org

Genes (11):
- REEP1 (receptor accessory protein 1)
- GCH1 (GTP cyclohydrolase 1)
- ALDH18A1 (aldehyde dehydrogenase 18 family member A1)
- TH (tyrosine hydroxylase)
- COQ8A (coenzyme Q8A)
- IER3IP1 (immediate early response 3 interacting protein 1)
- PPP1R15B (protein phosphatase 1 regulatory subunit 15B)
- LYRM7 (LYR motif containing 7)
- ADSL (adenylosuccinate lyase)
- BSCL2 (BSCL2 lipid droplet biogenesis associated, seipin)
- ANO10 (anoctamin 10)

Gene set: Brisk reflexes
